PBMC-L3-CD8+ Naive T
Homo sapiens, Enrichr library Azimuth 2023

Set type: marker genes of a cell type
Resource: https://azimuth.hubmapconsortium.org/

Genes (9):
CCR7, CD8A, ID2, LDHB, LEF1, LINC02446, S100B, TCF7, VIM
